microRNA set: voltage-gated sodium channel activity
Species: Homo sapiens
Database: miEAA, miRPathDB GO Molecular function mature

microRNAs (1):
- hsa-miR-133b
